Disease: spermatogenic failure 24
Species: Homo sapiens
Database: Alliance of Genome Resources disease annotations
Description: A spermatogenic failure characterized by multiple morphologic abnormalities of the flagella, malformed sperm heads, and very low sperm counts that has material basis in homozygous or compound heterozygous mutation in the CFAP69 gene on chromosome 7q21.13.
Identifier: DOID:0111929
Synonyms: CFAP69-RELATED CONDITION; SPGF24
Parent terms: is a autosomal recessive disease; is a spermatogenic failure
Evidence codes: IAGP association of genotype and phenotype; IEA electronic annotation

Associated genes (1):
- CFAP69 (cilia and flagella associated protein 69): implicated via orthology, IEA based on Cfap69 (Mmu) | implicated, IAGP
